Organism: Mus musculus
Source: miEAA, miRPathDB GO Biological process mature

microRNAs (2):
- mmu-miR-133a-3p
- mmu-miR-133b-3p

microRNA set: determination of bilateral symmetry
